# embryonic skeletal limb joint morphogenesis

Organism: Bos taurus
Source: Gene Ontology annotations
Aspect: biological process
Evidence codes: IEA electronic annotation

The process, occurring in the embryo, in which the anatomical structures of a skeletal limb joint are generated and organized. A skeletal limb joint is the connecting structure between the bones of a limb.

Genes annotated directly (1):
- OSR1 (odd-skipped related transcription factor 1): involved in, IEA

Identifier: GO:0036023
Parent terms: is a limb joint morphogenesis; is a embryonic skeletal joint morphogenesis; part of embryonic limb morphogenesis
